# lamellipodium

Organism: Dictyostelium discoideum
Source: Gene Ontology annotations
Aspect: cellular component
Evidence codes: IBA biological aspect of ancestor; IDA direct assay; IEA electronic annotation

A thin sheetlike process extended by the leading edge of a migrating cell or extending cell process; contains a dense meshwork of actin filaments.

Genes annotated directly (30):
- act1 (hypothetical protein): is active in, IDA (existence overlaps cell migration) PMID:28409084 | located in, IEA
- act10 (hypothetical protein): located in, IDA (existence overlaps cell migration) PMID:28409084; IEA
- act11 (hypothetical protein): is active in, IDA (existence overlaps cell migration) PMID:28409084 | located in, IEA
- act12 (hypothetical protein): is active in, IDA (existence overlaps cell migration) PMID:28409084 | located in, IEA
- act13 (hypothetical protein): is active in, IDA (existence overlaps cell migration) PMID:28409084 | located in, IEA
- act14 (hypothetical protein): is active in, IDA (existence overlaps cell migration) PMID:28409084 | located in, IEA
- act15 (hypothetical protein): is active in, IDA (existence overlaps cell migration) PMID:28409084 | located in, IEA
- act16 (hypothetical protein): is active in, IDA (existence overlaps cell migration) PMID:28409084 | located in, IEA
- act19 (hypothetical protein): is active in, IDA (existence overlaps cell migration) PMID:28409084 | located in, IEA
- act2 (hypothetical protein): is active in, IDA (existence overlaps cell migration) PMID:28409084 | located in, IEA
- act20 (hypothetical protein): is active in, IDA (existence overlaps cell migration) PMID:28409084 | located in, IEA
- act21 (hypothetical protein): is active in, IDA (existence overlaps cell migration) PMID:28409084 | located in, IEA
- act22 (hypothetical protein): located in, IDA (existence overlaps cell migration) PMID:28409084; IEA
- act3 (hypothetical protein): located in, IDA (existence overlaps cell migration) PMID:28409084; IEA
- act4 (hypothetical protein): is active in, IDA (existence overlaps cell migration) PMID:28409084 | located in, IEA
- act5 (hypothetical protein): is active in, IDA (existence overlaps cell migration) PMID:28409084 | located in, IEA
- act6 (hypothetical protein): is active in, IDA (existence overlaps cell migration) PMID:28409084 | located in, IEA
- act7 (hypothetical protein): is active in, IDA (existence overlaps cell migration) PMID:28409084 | located in, IEA
- act8 (hypothetical protein): is active in, IDA (existence overlaps cell migration) PMID:28409084 | located in, IEA
- act9 (hypothetical protein): is active in, IDA (existence overlaps cell migration) PMID:28409084 | located in, IEA
- arpC (actin related protein 3): is active in, IDA PMID:19262103
- cadA (calcium-dependent cell adhesion molecule-1): located in, IDA (existence overlaps cell migration) PMID:8806827
- DDB_G0283441 (hypothetical protein): located in, IDA PMID:25609090
- efaAI (elongation factor 1 alpha): located in, IDA PMID:2404981; IEA
- efaAII (elongation factor 1 alpha): located in, IDA PMID:2404981; IEA
- fimA (actin binding protein): located in, IDA PMID:9017597
- gapA (IQGAP-related protein): located in, IDA (existence overlaps cell migration) PMID:28409084
- qkgA-1 (ROCO family protein kinase): located in, IDA (existence overlaps chemotaxis to cAMP) PMID:21551065
- qkgA-2 (ROCO family protein kinase): located in, IDA (existence overlaps chemotaxis to cAMP) PMID:21551065
- rac1B (Rho GTPase): part of, IDA PMID:10962483

Genes annotated directly: is active in, IBA (12):
abiA, carmil, DDB_G0276791, DDB_G0278629, DDB_G0282263, DDB_G0285081, DDB_G0286003, DDB_G0286681, DDB_G0291263, DDB_G0293920, DG1112, gacW

Genes annotated directly: located in, IEA (6):
act17 fia DAip1 act24 myoC limE

Further genes annotated to more specific terms (3):
- myoB (class I myosin)
- myoD (class I myosin)
- nap1 (hypothetical protein)

Identifier: GO:0030027
Parent terms: is a plasma membrane bounded cell projection; part of cell leading edge
Child terms with annotated genes: leading edge of lamellipodium (22)
